Gene set: Impaired Macrophage Phagocytosis MP:0001798
Species: Mus musculus
Database: Enrichr library MGI Mammalian Phenotype Level 4 2024
Set type: genes associated with a phenotype
Resource: http://www.informatics.jax.org/

Genes (42):
- Abca1 (ATP-binding cassette, sub-family A member 1)
- Anxa1 (annexin A1)
- Atm (ataxia telangiectasia mutated)
- Capg (capping actin protein, gelsolin like)
- Cd44 (CD44 antigen)
- Cd93 (CD93 antigen)
- Cebpb (CCAAT/enhancer binding protein beta)
- Clec4n (C-type lectin domain family 4, member n)
- Clic4 (chloride intracellular channel 4)
- Coro1a (coronin, actin binding protein 1A)
- Csf2ra (colony stimulating factor 2 receptor, alpha, low-affinity (granulocyte-macrophage))
- Fasl (Fas ligand)
- Fcer1g (Fc receptor, IgE, high affinity I, gamma polypeptide)
- FCGR1A
- Fcgr2b (Fc receptor, IgG, low affinity IIb)
- Grk6 (G protein-coupled receptor kinase 6)
- Hck (Hck proto-oncogene, Src family tyrosine kinase)
- Ier3 (immediate early response 3)
- Lgals3 (lectin, galactose binding, soluble 3)
- Lta (lymphotoxin A)
- Lyst (lysosomal trafficking regulator)
- Mapkapk2 (MAP kinase-activated protein kinase 2)
- Marco (macrophage receptor with collagenous structure)
- Mex3b (mex3 RNA binding family member B)
- Mfge8 (milk fat globule EGF and factor V/VIII domain containing)
- Muc5b (mucin 5, subtype B, tracheobronchial)
- Nckap1l (NCK associated protein 1 like)
- Pla2g5 (phospholipase A2, group V)
- Plcg2 (phospholipase C, gamma 2)
- Ptx3 (pentraxin related gene)
- Rasa4 (RAS p21 protein activator 4)
- Cd36 (CD36 molecule)
- Scarf1 (scavenger receptor class F, member 1)
- Spic (Spi-C transcription factor (Spi-1/PU.1 related))
- Sh3bp2 (SH3-domain binding protein 2)
- Siglec1 (sialic acid binding Ig-like lectin 1, sialoadhesin)
- Tgm2 (transglutaminase 2, C polypeptide)
- Ticam1 (TIR domain containing adaptor molecule 1)
- Timd4 (T cell immunoglobulin and mucin domain containing 4)
- Tnf (tumor necrosis factor)
- Trem2 (triggering receptor expressed on myeloid cells 2)
- Trpv2 (transient receptor potential cation channel, subfamily V, member 2)
